Organism: Gallus gallus
Source: Gene Ontology annotations
Aspect: biological process
Evidence codes: IEA electronic annotation; ISS sequence or structural similarity

Genes annotated directly (3):
- CTU2 (cytosolic thiouridylase subunit 2): involved in, IEA
- MOCS3 (molybdenum cofactor synthesis 3): involved in, IEA
- URM1 (ubiquitin related modifier 1): involved in, IEA; ISS

Further genes annotated to more specific terms (2):
MPST, TRMU

GO term: tRNA thio-modification
The addition a sulfur atom to a nucleotide in a tRNA molecule.
Identifier: GO:0034227
Synonyms: tRNA thiolation
Parent terms: is a tRNA modification
Child terms with annotated genes: tRNA wobble position uridine thiolation (4); mitochondrial tRNA thio-modification (1)
